HMDB Metabolites of Enzymes
Organism: Homo sapiens
Source: Harmonizome
Biomolecular interactions between metabolites and proteins, such as processing enzymes, curated from literature

ALDH1A3, ALDH3A1, ALDH3B1, ALDH3B2, COMT (Homovanillic acid; A monocarboxylic acid that is the 3-O-methyl ether of (3,4-dihydroxyphenyl)acetic acid. It is a catecholamine metabolite. (Chemical Entities of Biological Interest Ontology, CHEBI_545959))
CYP2C8, CYP2C9, PPARG (Rosiglitazone)
ADORA1, ADORA2A, CYP1A2, PDE3A, PDE4A, SLC22A7 (Oxtriphylline)
ACE, MTHFR, SLC15A1, SLC15A2 (Benazepril; A benzazepine that has formula C24H28N2O5. (Chemical Entities of Biological Interest Ontology, CHEBI_3011))
ABCC2, ALOX5, NR1I2, PTGS1, SLCO1B1 (Hyperforin; A sesquarterpenoid that has formula C35H52O4. (Chemical Entities of Biological Interest Ontology, CHEBI_5834))
ALG1 (Beta-1,4-D-Mannosylchitobiosyldiphosphodolichol; Conjugate base of beta-D-mannosyldiacetylchitobiosyldiphosphodolichol. (Chemical Entities of Biological Interest Ontology, CHEBI_58472))
APOH, CRLS1, LCLAT1 (CL(22:6(4Z,7Z,10Z,13Z,16Z,19Z)/18:2(9Z,12Z)/18:1(11Z)/16:1(9Z)))
ACAA1, ACOX1, ACOX2, ACOX3, EHHADH, HSD17B4 (Tridecanoyl-CoA; A long-chain fatty acyl-CoA that results from the formal condensation of the thiol group of coenzyme A with the carboxy group of tridecanoic acid. (Chemical Entities of Biological Interest Ontology, CHEBI_85029))
CYP2B6, CYP2D6, MAOB, SLC6A2, SLC6A3 (Bupropion; A propanone that is propan-1-one substituted by a tert-butylamino group at position 2 and a 3-chlorophenyl group at position 1. (Chemical Entities of Biological Interest Ontology, CHEBI_3219))
LDLR (Porfimer)
CASR, CYP1A2, CYP2D6, CYP3A4 (Cinacalcet)
ABCB1, OPRD1, OPRK1, OPRM1, UGT1A1 (Naltrexone; An organic heteropentacyclic compound that is 4,5-epoxymorphinan-6-one substituted by a cyclopropylmethyl group at position 17 and hydroxy groups at positions 3 and 14. A mu-opioid receptor antagonist, it is used to treat alcohol dependence. (Chemical Entities of Biological Interest Ontology, CHEBI_7465))
GNRHR, LHCGR (Cetrorelix)
PANK1, PANK2, PANK3, PANK4 (D-Pantothenoyl-L-cysteine)
ABCB1, CYP2D6, CYP3A4, TUBB (Vinorelbine; A vinca alkaloid with a norvinblastine skeleton. (Chemical Entities of Biological Interest Ontology, CHEBI_480999))
PDE3A, PDE4B, TNF (Amrinone)
DCT, DDT, TYR (5,6-Dihydroxyindole; A dihydroxyindole that has formula C8H7NO2. (Chemical Entities of Biological Interest Ontology, CHEBI_27404))
SCN1A (Phenazopyridine)
ESR1, ESR2, HSD3B1, HSD3B2 (Trilostane)
FNTA, GGPS1, PGGT1B, RABGGTA, RABGGTB (Geranylgeranyl-PP)
CDIPT, CDS1, CDS2, PGS1 (CDP-DG(16:0/22:6(4Z,7Z,10Z,13Z,16Z,19Z)))
LIG1, LIG3 (Bleomycin; A glycopeptide antibiotic produced by the bacterium Streptomyces verticillus. The term, 'bleomycin' refers to a family of structurally related compounds. When used as an anti-cancer agent, the chemotherapeutical forms are primarily bleomycin A2 and B2. (Chemical Entities of Biological Interest Ontology, CHEBI_22907))
AKR1C4 (Chlordecone; An organochlorine compound with insecticidal activity. (Chemical Entities of Biological Interest Ontology, CHEBI_16548))
CHRM1, CHRM2, CHRM3, CYP2A6, CYP2E1, CYP3A4 (Pilocarpine)
ABCB11, ABCG2, SLC22A11, SLC22A6 (Novobiocin)
CYP1A2, TOP2A (Levofloxacin; An optically active form of ofloxacin having (S)-configuration; an inhibitor of bacterial topoisomerase IV and DNA gyrase (Chemical Entities of Biological Interest Ontology, CHEBI_63598))
ALDH1B1, ALDH2, ALDH3A2 (cis-3-Chloroacrylic acid; A 3-chloroacrylic acid that has formula C3H3ClO2. (Chemical Entities of Biological Interest Ontology, CHEBI_27397))
ALDH2, NPR1 (Amyl Nitrite; A nitrite ester having n-pentyl as the alkyl group. (Chemical Entities of Biological Interest Ontology, CHEBI_55344))
CDIPT, CDS1, CDS2, PGS1 (CDP-DG(18:0/20:4(5Z,8Z,11Z,14Z)))
SLC15A1, SLC15A2, SLC22A6 (Cloxacillin; A semisynthetic penicillin antibiotic carrying a 3-(2-chlorophenyl)-5-methylisoxazole-4-carboxamido group at position 6. (Chemical Entities of Biological Interest Ontology, CHEBI_49566))
